Regulator: STAT2 (signal transducer and activator of transcription 2)
Organism: Homo sapiens
Source: RegNetwork

Targets (827):
OR12D2, SPATA25, MIR4734, PRKD1, CEP41, ADAMTS1, SPHK1, CPEB2, PDE4DIP, PPP2R1B, MIR135A2, ARF3, EGFL7, MASP2, ACADVL, SYNPO2L, ANAPC4, SEMA6D, EPB41L1, PTGES3L-AARSD1, TCAF2, FUT8, TIFAB, IDO1, ZNF385A,
IFI27, BMPR1B, TRAPPC11, PHETA2, PYM1, GFAP, EVL, SYMPK, RAB42P1, NMI, IFNAR1, CDK16, MED9, RANBP1, NECTIN3-AS1, CD37, PIGR, MIR4642, PEG3-AS1, TNF, NT5C2, ADAMTS12, DHX58, TRIM10, IKZF2,
TET2, CD44, DACT1, CBL, MIR4726, WWP2, DAPP1, MIR323A, RAB10, CIMAP1B, GMPR, GSK3A, SNORA32, POLR1A, MIR146B, MIR140, LTBP1, IFIT1, THAP7, VIP, MIR21, ETV5, PNPT1, PRKACA, LILRB3,
SNCB, OR10A4, HARBI1, CSRNP1, LY6G5B, ATP1B4, DPEP1, RCSD1, PGC, PARP10, SOX6, IFNAR2, HMX2, ANGPT1, HIRA, MIR5187, BOC, CSNK2B, RNASE13, DDX17, SPRR4, ALDOB, TMPRSS13, SNORD77, DBNDD2,
FOXN3-AS1, MED14, DLG2, MPC2, FXYD1, IFI6, CXCL14, AMOT, SLC25A14, RUNX2, ORAI3, OAS1, NUMA1, HSD3B7, MIR30C1, ULK4P1, C5orf58, SYNPO, GFRA1, NPPC, LCMT2, SERPINI1, MAD2L1BP, PRKCQ-AS1, NOL7,
FOXL2NB, HDAC1, ZRANB1, APBB1, CMTM5, FGA, ZNF582, RHOBTB1, CORO1A, RHBDL3, LINC00896, SSBP4, ULK4P3, APOE, CNOT6, EIF4E, SHFL, MIR145, SDHAF2, CASP7, GPR55, KDM3B, CXCR4, HOXA2, MRPL40,
MAP2K3, NSMCE4A, OPCML, IRAK4, MIR496, WASHC4, EIF4G2, MIR541, HNRNPA3P1, LOC100270804, HSD52, RXRG, PDLIM4, CCDC14, PCOLCE, IGIP, VCAN, SOCS4, PRAME-AS, TYMP, SOCS3, SNORD76, SNORD75, PRMT1, TRPM6,
DGCR8, MPPED2, KMT2E-AS1, CRTC2, LMO1, GPR17, DBP, COL14A1, PDE4D, LTA, BCOR, KCNK6, ADAR, PPP2CB, BATF2, CCL2, SRPX2, HOXB3, CACNA1D, LOX, GEN1, JAK3, HHIP-AS1, STAT5A, WBP2NL,
CHRFAM7A, INPP5D, SERTAD3, PZP2P, IFNL2, STAT2, AMIGO3, IFIT5, RBCK1, TLCD1, COXFA4L2, IFNA1, RHBG, MIR4740, YWHAG, ROCK1P1, DDX60L, SSC5D, VSIG2, NAB2, JAK1, NUP214, AKNA, SLC39A13, TRIM22,
LINC01940, HERC6, EHMT2, ZNF503-AS2, GART, NR3C1, MRPL10, IRF1, ASCL3, HACE1, ARMCX6, SCAF11, PARP14, MRPL23-AS1, TRIM34, CALD1, GFOD1, RASL12, CEP350, MAPKAPK3, PKLR, USP6NL, TMEM60, KCNQ4, BTBD3,
LPP, SYNJ2BP-COX16, HOXB4, CXCL17, ITIH1, LOXL3, IFITM1, NME7, IKZF4, BAHCC1, MIR100HG, PRKG1, UCN3, MIR711, SLC1A5, CCND3, RBM3, MIR1205, PPP2CA, CEP15, LPO, MIR369, TMEM108, SPEF1, CLEC1B,
NPTX2, MRPL35, CD86, FBXL9P, MLLT11, ASPH, BRAT1, ZBTB3, IFI35, BLNK, MIR5047, NDUFS2, CCDC148, ZBTB32, C2orf66, NCDN, ITPKC, ZBTB25, UBFD1, PTGS2, MED24, PPDPF, NUB1, TCF4, ARSG,
RGL3, ABI1, PPP1R12B, IGF1, IL1RAPL1, PRPF4, PABIR3, GPRC5D, KRT39, KRTAP21-3, MIR3622A, ZBP1, SLC12A7, RASA1, NDUFS1, CMPK2, MBNL1, ATXN7L1, PLEC, PRKD2, ILK, FAT2, MIR153-2, GRID1-AS1, INTS5,
ELK1, TOP1MT, TOMM40L, APOBEC2, OAS3, TYK2, ADAMTS4, SMARCA2, SMG6, DRC7, MIR4257, PIAS1, MIR1197, ATXN7L2, EHBP1, IFITM2, BAG1, TTI1, NOP2, MIR409, CXCL9, PPP1CA, LY6H, ARPC1B, INE1,
TLE4, NBPF1, AGRN, PLSCR1, NAPSA, MIR1193, CEP63, ANKRD45, PLEKHH1, ATF7, TBXAS1, CERT1, SDR16C5, STAT1, SOCS7, RDX, CHRND, ZNF595, GPAT2, DTX2, OXA1L, LOC100507547, SP140, DDA1, WDR81,
LILRB1, FOXP3, FOXP2, ELMO2, SOCS5, TFAP2C, SUN5, CD53, HLA-E, PIAS4, UTRN, ASB14, F9, PI4KA, ZC3H12C, PIAS2, CSF1R, WSB2, EARS2, MYC, TRIM25, LINC01551, PRPH, TMEM43, GPR179,
PTGES3L, SP100, FCGR1CP, MTUS1, CPT1C, OR1J1, CCND2, CPM, RNF41, LOC606724, MIR203A, DTX3L, BTAF1, PCGF5, USP18, BHLHE22, LY6E, RGS20, MIR203B, CPSF2, GLTPD2, TRAIP, FMR1, SMARCA4, MAPK12,
KIF12, CNTNAP4, PGK1, CHRNA10, HPN-AS1, LOC100505622, SLC13A1, NEGR1, HHATL, SATB1, MIR377, ARID4B, FERRY3, COL18A1, RFX4, MEIS1, H6PD, AEBP1, NBEA, IL22RA1, RBIS, ELMO1, RRAS, MIR4281, JUN,
TAP1, PDIA5, TMEM74B, SNORD37, PSD, TP53I11, SMIM7, UNC5C, TMUB2, NR4A3, RFX5, ANKRD30BL, TESC, BST2, PDF, MRPL34, POLG2, MAP3K20, CRKL, SEMA4C, TRIM3, LY6E-DT, FXYD7, NDUFS3, TGFB3,
MIR548AV, KIAA0586, SLC9A5, PTGR3, MRFAP1, HLA-B, STEAP4, JAK2, KLF5, H3P6, ADGRG5, YES1, UBE2L6, TLR3, EBLN2, TXNIP, TOR3A, IRF4, IRF9, PARD3B, PRKD3, PPIF, FAM110A, TMEM59L, FBXO36,
HOXB-AS3, SHANK2, SLC26A6, ANGPTL1, CDKN2C, CENPBD2P, RBM47, IFITM3, KY, DLEU2, TSC22D1-AS1, PGM3, F3, PSMD3, CEMIP, ACTBL2, TSC22D4, OR13C3, THAP8, GLYCAM1, LINC00968, RCAN1, RPL26, PRAME, ABCA12,
SIM2, LRP1B, PPP2R3A, TES, RIT1, ANKRD39, ISG15, TRMT1L, APOF, HOXB7, IRF7, FCGR1A, MID1, IL4, FLJ44635, AAR2, ZC3HAV1, TERF2IP, RBM43, ANK3, ZBED6, FNDC9, TRIM46, POLA1, RAD54L2,
KRR1, ORC4, RSAD2, HJV, OR5W2, CCRL2, ID3, MIR3620, LAP3, RNASE7, NEDD9, MIR758, THPO, SDK2, HOOK2, TMEM140, ARHGAP36, CIDEB, SNORA25, CMTR1, MIR302F, HGFAC, SDF2L1, TFDP2, RYK,
TOP1, MIR1915HG, THAP4, AMBP, PRDM1, SLC8A3, CISH, POLD3, MIR26B, FSIP1, P2RY13, TRAM1, H3-3A, ZFHX3, LOC100240735, COLCA1, MIR4508, IFIT3, PIM1, SOCS1, PICK1, MIR30E, TGFBR2, BCR, ZFP36L1,
F12, SSBP2, COL4A3, YDJC, PLA2G3, SP110, PML, ATP5MK, DCANP1, LHFPL4, CAMTA2, ULK4P2, NOP9, RB1-DT, MARCHF11, DYNC2I2, NEURL2, GTPBP2, DEDD, SCARB1, CHST14, ZNF718, YME1L1, TMEM169, ENPP3,
CCDC116, CPEB4, ALG14, ENSA, SNORD6, ACAA2, PDE8A, ZMYM2, CREBBP, CLN3, PPP1R37, CREM, TSKU, EAF1, GAS5, SLC1A7, GPR18, TMEM100, DRC9, CCND1, SNORD74, FCGR1BP, TRIM69, ETV6, PRSS27,
MIR92B, SECTM1, MIR494, FOXP1, TBC1D32, UBE2L3, ABCC4, PPP2R2C, PAK3, HOMER2, PSMB9, ARRDC5, BCL6, DENND4A, ADAM15, BCLAF1, IFT80, VSX2, SYNJ2BP, SNRNP200, EP300, PLXNC1, SEC13, OAS2, LINC01089,
SPIN4, PCNX3, MAN1A1, MIR4251, MEIS1-AS3, MIR412, CXXC5, RTL3, IGFBPL1, SIGLEC1, OLR1, SYBU, DCTN5, TXNDC17, MIR5010, PHEX, MIR761, RIGI, LIF, CFAP95-DT, MIR3064, SDCBP2-AS1, NPBWR2, OSCAR, BBX,
PRICKLE1, TMEM253, RNF213, MIR329-2, PPP2R1A, SLC9A6, ACVR1, LRRC19, ICAM5, PSMA5, MIR1915, RIMS1, STAT6, DCLRE1C, THAP7-AS1, IRX5, PCDHGA3, TNFRSF17, VRK1, ZBTB37, BCL2L12, GRIK5, PCSK5, ZNF689, TRPM3,
PYGM, SARM1, LINC01270, DGKG, FABP5P3, TRIM21, NPR3, LRATD2, SOD1, PRPF18, SETD1B, SNAP29, NAPA, BET1, NFATC3, EDN2, EVA1C, ESCO2, LINC01619, KERA, MAP2K6, ITIH4, PIAS3, EGR1, WSB1,
CKB, DDX19B, OLA1, MIR4715, KLHDC7B, PPP2R2B, HOXC9, SIAE, ACAP2, TNFSF15, NUGGC, TAL1, FERMT2, WNT5A, SAMD9, MAP3K14, HOXA10-AS, PITPNB, CD274, STOML1, BCDIN3D-AS1, JUN-DT, FGF13, ETV3, CALB2,
NSMF, LPP-AS2, MIR329-1, OSM, ARHGAP44, MGAT1, COX5B, UBA7, VASN, PPP2R2D, SOCS2, HOXC8, IL18BP, PARP9, PF4, PHF12, APBA1, PPP2R2A, MNT, CEACAM6, RARG, IFNL3, NKX2-8, SNORD44, DNMBP,
CXCL12, DDX60, OGN, NOS2, MIR4749, KIF4A, CBX8, GSDMD, GBF1, CCDC6, IRF2BP1, KCNJ2-AS1, MX1, LINC00558, NOA1, PRRT1, FASTKD3, SLC4A9, MIR190A, PIK3R5, GMPPB, LINC-PINT, SCARB2, CRPPA-AS1, BBIP1,
COQ8B, ZEB2-AS1
